Set: Ansiform lobule
Species: Mus musculus (genes given as human orthologs)
Database: Harmonizome dataset Allen Brain Atlas Adult Mouse Brain Tissue Gene Expression Profiles
Description: A lobule comprising the greater part of the hemisphere of the cerebellum; its superior and inferior surfaces are separated by the horizontal fissure into major parts known as crus I (superior semilunar lobule) and crus II (inferior semilunar lobule). (Uber Anatomy Ontology, UBERON_0005348)
Set type: tissue
Association: gene-tissue associations by differential expression of gene across tissues
Measurement: gene expression by in situ hybridization

High expression (1644):
NPAS3, RUNDC3B, NFIA, PLA2G2E, GDNF, TMEM177, ADAMTS12, FSHR, PTPN21, KLF3, ELAVL3, PTPRB, NHERF1, TCOF1, CRTAM, NBR1, PIM1, NFATC4, MYOG, TMEM91, LNX2, PRR29, ECE1, SH2D1B, ZBTB46,
TPST2, RASAL3, XKR7, MYL1, FERRY3, SEC14L2, MYOD1, KCNA10, LRRC32, RNF43, DCTN1, WSCD2, ZIC2, PWWP2A, RPS6KA1, RGL3, ARL11, WNT3, HELZ, LIMD2, TMEM174, FCGR1A, MID1IP1, RGMA, CDH15,
ETV4, TMEM266, RBFA, FKBP5, DUSP9, MYBPC3, PSORS1C2, PLA2G2F, SYT12, PPP1R10, RPP25L, PPP1R18, PATL1, FOXA2, CDK5R2, MESP2, GPR137C, CIRSR, KHNYN, PROKR1, RPRD2, TFF1, SLC9A5, CYBB, HEPACAM,
RBM20, FABP2, LURAP1, AMER3, IQGAP3, ATN1, PRX, PLXDC1, CPSF7, SPHK2, RPGRIP1, LALBA, AMBRA1, SPC24, POLR3GL, ARHGAP33, TYRP1, TMC8, CD37, SMARCD2, FUNDC2, AHR, STAP2, PPP1R15B, COA5,
CCND1, PMM2, SRGAP2, SPATA31G1, MTUS1, PELP1, A4GNT, ALG3, ITFG2, APEX2, GIT2, PHACTR3, ASRGL1, CD300A, ACSBG1, CRTC1, INPP5B, IL2RB, SFTPA1, CELSR1, SIK2, INSM1, CABLES1, RETREG3, PSEN2,
NUMB, ALOX5AP, TFAP2B, E2F7, JMJD1C, MYADML2, NOBOX, NKAIN1, SNAI1, VMAC, FOXH1, WWC2, RAB21, PYCR1, ZNF282, ZNF710, ZNF846, PHF10, THOC2, TIGD5, LAMTOR1, RHBDL3, FAM167A, KAT6A, TATDN2,
TOR3A, SYBU, SEBOX, CA4, ZNF717, SMOX, SAXO5, ACKR1, UNK, CLEC16A, PPP6R2, TMEM132A, SNAI2, PAGR1, ASPH, PLA2G5, ZNF641, VPS37D, GFY, TBX10, AMELY, PDX1, TNC, CHD8, TIPE2,
MNAT1, MST1R, PCDHGC3, MARCHF4, DMRTC2, CWF19L2, EEF1AKMT1, UBL7, TRIM29, PIEZO1, RUBCN, MMP25, SUZ12, POU5F1, SOS1, MICALL1, PHF8, SRI, ARAP3, ANKRD52, ANXA6, SHANK3, FOXP3, H1-0, GATAD2A,
KLHL30, CALHM6, UNC119B, GPRC5C, SLC25A16, WDR82, SLC35C1, KY, ST3GAL2, PCED1A, ERC1, KATNB1, RAI2, NFIC, VPS36, VAMP3, SEPTIN2, AIG1, PCGF2, ISX, CDH18, IFFO1, ISY1-RAB43, PEPD, STK17B,
STX1B, ZP1, RCOR2, ARHGAP26, SPTB, SKI, DRC5, SIKE1, STRC, NAV2, PCDHGB4, FOXN4, CCNI, ITCH, RAPGEF4, AKT2, ST8SIA2, EFHB, ZNF608, CIB4, XYLB, GOPC, TRIOBP, SHPRH, NT5M,
ZNF322, ZNF219, CRTC2, MYADM, GAL3ST3, CDC42EP4, NUMBL, MAN2A2, TTC28, IGLON5, KCNK10, GDPD1, KLF4, FZD7, ODF2, TMEM154, TREH, PEX10, PLEKHO2, LRCH1, POLR1B, GOLGA7B, GFM2, SMG1, CARD6,
MAX, TEP1, CBLN3, ELOVL4, ABL1, DNAJC12, WASF3, NCKAP5, SPATA3, PPDPF, SLC16A11, SMARCD1, CDK16, PPM1B, MIA3, SSH2, DIDO1, TMC5, TUSC2, MPZL1, ADAM11, SLC7A8, INPP5E, INSM2, SDF2L1,
MEGF10, PBX2, MORC2, THOC7, MPIG6B, GPR33, HERPUD2, TBCCD1, POGK, HOXD1, WNK2, LGI4, MTCH2, TAF7L, BHLHA9, COMMD7, TNFRSF13B, PLCH2, CREB3L4, MLLT6, TBX4, ZNF687, CBLB, RSPH6A, ATXN7L1,
RIMS2, PTPRM, ENDOV, SLC66A2, ACBD7, CEP72, LGR4, KIF13B, CNIH4, MPP7, DAP, KRT84, GSAP, MED12, RGS3, NOL10, PTPRR, CELF4, CABP5, PRDM16, GABRA6, BOC, DVL2, TAF1C, FMOD,
USP24, IGF2BP2, PLA2G4D, DUS3L, ZWILCH, BDKRB1, TGIF2, SUSD6, PRRG1, GAREM2, RRP1B, CNOT4, XAB2, USP49, GSKIP, NEUROD2, GID8, EMC7, DNASE2B, RMND5A, ZMIZ1, POLE4, CCL3L3, ANKRD53, TBL1X,
AVEN, CPM, PLCB3, PLAG1, CDK5RAP2, GALNT13, SLC9A3, ARFRP1, INPP4A, PIN1, SSU72, KCTD12, HOXB9, TLX3, LDB1, LIN7A, FOXD3, BUD13, NUP62, OR51E1, FDXR, TJP2, SELENON, PRKX, GIPC2,
OPN3, CNOT3, NUMA1, IFTAP, PDP2, ATF5, SOWAHB, TXNDC15, THEM4, ETS1, APPL2, HBEGF, STMN2, TEX13A, ARFGAP1, PIGS, DPF3, PCDHGA5, CHERP, EXPH5, KIF13A, PRPF38B, GNA13, ALS2, HDAC8,
GPR20, VPS13B, YKT6, UCMA, PCCB, DGKD, RAB43, GLIPR1L2, PTPRZ1, ETV1, TRAPPC6A, GATA5, GALR3, ADORA2B, CCDC92, PAX1, FRS2, CXCR1, HHEX, CNKSR3, BIRC2, HPS4, ARHGAP31, ZNF583, OR1N2,
GPC6, PAXBP1, KITLG, SRRT, GPR63, GNG13, CEP76, RNF181, PCDHGA8, POU2AF2, UBN2, DUSP5, ANTXRL, NDUFB7, PNPLA3, THAP11, PARP6, PCP2, AFF1, CALHM2, RALY, BRD10, CTDSP1, PSPC1, IL16,
INSIG2, SDR9C7, GPR21, FGD3, VASN, OTOG, VGLL3, SCN2B, RAB4A, NFE2, HOPX, ZDHHC14, TMEM120A, SLC20A2, MAMDC2, ACTL9, RXYLT1, GLI1, POU2F1, C8orf76, POLR3K, ROMO1, PKP3, RAB5B, CHD7,
HIF3A, DENND4C, NLRP10, MAPK8IP1, YPEL2, HECTD4, WASF2, IRF2BP1, ANO9, KCNC1, TIE1, FAM107B, CDCA5, FAM117A, MTSS1, ZNF202, LHPP, ERRFI1, TMEM41A, PLEKHD1, TEX261, SLC1A6, SYNDIG1, CAMKK2, ARHGAP5,
PCBP4, ATP6V0D2, PTPN22, FOSL1, KCTD2, GPR142, APOL2, SCNM1, SAP130, TAS2R14, STRN3, FXN, MYH14, ARAP1, POU4F2, HEG1, PITPNM1, AP1AR, SAMD8, PALM, PTCHD3, KLHL3, NAT8B, PTCHD4, SOX14,
GRID2, PIK3R3, SESTD1, PRAG1, PIP5K1C, ADCK2, GLDC, SPATA21, MCC, RDH11, VPS33A, CACTIN, TNS3, NOTCH1, CXXC5, PLPP6, PIGK, TMEM37, TIMP4, ZNF473, PCSK6, AADACL4, HK2, TTLL4, DNAL4,
NEURL1, HOXD12, PAX2, SNRK, FGF7, TMEM145, FOXO3, STOM, SH3TC2, NUDT11, WIPI1, HIPK2, PSIP1, PREX2, SGCG, MOCOS, FANCG, CA5B, VWA5B1, ANKRD42, DOT1L, GRPEL2, CHN2, PAPPA2, SNRNP40,
DNM3, HPCAL1, SH3GL1, GJA5, GDF10, PROK2, HOXC13, RTEL1, PCDHGA7, METAP2, STAG1, PPM1D, SETD2, TTLL5, MFAP5, SPRY3, TAFA3, CDH22, WIZ, DGKK, TMEM230, LHX1, NEUROD1, TEX2, EBF1,
NFIX, CALB2, PCDHAC2, IMPDH1, IRF5, PPFIA1, OR51B6, CYTH3, KCNT1, PAX6, MPEG1, CDC42EP1, SLC25A19, ATP2A3, CNPPD1, CKAP4, TREML1, CCNK, SFXN5, PLCZ1, TCF20, RPRD1B, TMEM108, ARHGEF37, HK3,
SPATC1, TRIL, SYNE1, SERPINB9, RO60, ZNF775, NFKBIB, SIX2, MPP3, GIPR, HES3, ADAMTS4, NUP107, LMNB2, DUSP10, CHRND, ATXN7, PCDHGA1, TOM1L1, ZDHHC6, KIT, RNF182, TMEM109, BANF1, SLC41A3,
PLEKHG6, CITED2, NABP2, RFX4, ASIC1, TSPAN11, NRG2, DIPK2A, HEATR5B, SYNPO, STAC, LSMEM1, DMRTB1, ABLIM1, SEPTIN3, RHPN2, SLC4A4, DGKZ, PREX1, MROH9, IFNGR2, UBASH3B, YTHDC1, FAM107A, GRIN2C,
LOC100507656, PGGT1B, CEP295NL, PTGIR, ROR2, SYNE2, KCNIP4, C21orf91, PCDHGB6, ZRANB1, LRIG1, B3GALNT2, DGCR2, SMC3, METRN, C19orf67, SLC10A7, TRPC3, CBLN1, PDE5A, SLC12A3, MRPL55, GTF3C4, FSD2, PFKFB4,
THEMIS, KIRREL3, LRRTM3, ZHX3, EDNRB, STK32B, THAP12, ATP4B, EMC10, RFTN2, PTPN9, PHACTR4, PSD2, PDCL, TBC1D22B, PRKG1, CCDC137, CACFD1, TM6SF1, HTRA1, NTN1, RNF19B, MYORG, RAB20, MUC6,
CEP126, ZFP36L1, RUNX1T1, SYVN1, HOMER3, MUTYH, EHD2, LCAT, VSIG4, DAO, XRCC1, FAR2, CNR1, LGR6, BNIP5, HOXD3, CUL3, PEX13, TMEM243, TAS1R1, STXBP5L, RMDN3, OPRD1, ZNF445, ABRAXAS1,
C9orf78, PI16, COL18A1, LMX1A, CASQ2, PUM2, FNDC10, BCAR1, ZNF865, SNRNP200, B3GNT5, MMP24, KLF5, COTL1, DVL3, RHOD, TMEM89, PRSS57, IGFALS, TSPAN15, CHST4, RYK, SLC22A4, SLC35D4, CCNT2,
FOXP4, CORO2B, OR6K2, MSR1, TBC1D7, PAQR6, HAS3, PRSS38, ASGR1, BTG1, LUZP2, IL25, SH2B1, ADGRF2P, SMARCC2, SAMD14, AIFM3, LRRC18, LPAR2, SMC1B, BRD2, SLC25A18, CATSPER1, MRGPRX4, SHPK,
JRKL, SLC7A10, PTAR1, CADPS2, LRRC52, RELN, BTBD3, SLCO5A1, TP53I11, GRIK2, CDC42BPA, GOLGA1, KCNJ9, ARHGAP20, CIZ1, ASB2, TMEM229A, KCNIP1, PHC2, IZUMO1R, TRMO, TOLLIP, FOXK2, PALS2, CLN6,
KANK2, CCPG1, NCOA2, PTGIS, HTR1B, GAPT, THRAP3, GABPB2, MEPE, CRKL, HNRNPLL, G6PD, ARHGEF26, ICMT, ZC3H10, CD200R1L, CASR, CNTFR, ZBTB22, CNDP2, ZNF12, ZFP82, FUT1, MTCL1, FAM78B,
SOX30, SPHKAP, MRPS25, LXN, CAPN15, TMEM47, SH3GL2, TMEM86A, CREG1, UBTF, TTLL3, NOTUM, DCK, RAB5IF, AP1S3, FOXN2, MYBPC1, ITPRIPL2, NPEPL1, GPAM, BRPF1, NR1I2, C20orf173, LRRFIP1, MS4A13,
CERCAM, PRUNE2, NREP, VPS9D1, CYP4F12, CBLL1, STK10, SNED1, SLC22A25, CA7, HOXB8, TRIM3, GATA4, POP4, GPR132, SRL, CERK, SCYL2, SLC35D1, ZIC1, APH1B, PCGF1, CCDC33, KCNQ1, KDM5C,
ZNF292, TMEM100, GOLPH3, SH3PXD2A, NMNAT1, HOXC5, BBS10, SACK1A, KCNK4, SAPCD2, COA4, NWD1, C12orf42, FSTL4, CD70, GSTM5, H4C16, RPH3A, GPR180, SMC6, TNFSF12, PRSS33, RAB3D, OLR1, DZIP3,
RASA3, CCR8, MEN1, DCAF4, PAG1, COL7A1, TTPA, WNK4, C6orf136, CNTF, ADPRHL1, CYP2C8, TXLNB, MPV17, DELE1, ZNF521, CXCL14, P2RY13, CCL13, RIMS3, ITGA6, NEB, RNH1, ZNF488, MON1B,
PHF3, AGBL5, TRIR, GNAO1, KRT27, L3MBTL3, LIMD1, RASSF3, KHSRP, KRT24, CHMP6, PCDHGA2, WDR36, ZFAND5, ACOT2, ZC3H18, CALU, HDDC3, GPR149, TMEM59L, CD248, MDK, EVA1C, YIF1B, OTUD7B,
PDHX, ARK2N, CDKN1B, HIPK1, SEC61A1, ZFAND4, THNSL2, SERINC2, NYAP2, RBMX, BRMS1, MIF, KDM7A, FOXF2, RAPGEFL1, PSCA, CDIN1, UPK1A, RGS8, KCNA6, GPR37L1, FAM234A, CLDN18, ZNF648, PLA2G4E,
TSPAN31, SPIN4, GM2A, FIZ1, RIMS1, FBXL20, CFL1, KNDC1, CTHRC1, PDE9A, LAPTM4B, HMX2, AGFG2, C15orf61, XKR8, ST6GALNAC4, TMEM225, FGF1, CD6, RNASEH1, MEF2D, TUBGCP4, SLC6A1, SH2D4B, MAP7D1,
SVIL, UTS2R, PTPN2, REN, CCDC169, GRM4, MFAP3L, ZC3H12B, LIN28A, TFIP11, TBX3, UBXN2B, SLC12A4, CAND2, SHISA2, EPHA2, PAPSS2, TSPAN9, HNRNPM, DKK4, PPP1R17, SLC25A46, FKRP, HCFC1R1, TSLIG3A,
ZNF598, RICTOR, DEGS1, PC, PAN2, INTS11, MLEC, FADD, JPH4, XCR1, COX6B2, QRFP, WNT7A, DHRS7B, MEGF11, ATP13A4, ST8SIA6, C1orf162, PCDHGB2, LFNG, IK, SLC1A3, XKR5, JUP, TMEM150B,
USPL1, FNIP2, DAB1, NXT2, SLC36A3, OR2T1, RAF1, PER2, SLC6A6, PPARD, HSPA12B, IER3, TRAF3IP3, PTK6, CNTN6, CCDC171, FNBP1, MEX3A, NIPAL4, ITGB1BP1, CIMIP2B, ART1, RAB10, CSRP3, EN2,
MRPL9, INTS12, P3H1, MSN, SLC25A42, ROBO3, MOB3C, RPH3AL, LINGO3, GALE, CILK1, KRT76, ABCG1, CD2, NTM, ZCCHC8, PON3, ADISSP, ZC3H4, FAF2, WDR76, BLK, EXOC3L2, GNAQ, LY6G6C,
KMT2C, SON, HS3ST1, MNT, YIPF3, GDF2, PIWIL4, MRTFB, EPN3, RTTN, TKTL2, LRP8, JSRP1, UPK2, A2M, ZFPM2, CHML, RPS6KA5, CADM3, HSD11B1, ROBO4, SELENBP1, BYSL, ATP1B2, SMIM24,
ANKRD40, ACTRT3, KBTBD2, ZNF317, SOWAHD, PRR23A, GIMAP4, ZNF777, ARHGAP21, IL21R, ZBTB44, C1orf21, INIP, HEYL, MYO10, TST, DYNLT1, MRPL17, DEF6, MS4A1, OAS3, TESC, DTX1, TMEM71, CRHR1,
PAX3, LYAR, ITGA3, EXOC6B, HIF1A, DEPDC5, PRM3, MFSD11, HBP1, DTNA, C6orf141, ALKBH4, TMBIM4, FAAP100, DERL1, C8A, KLHL31, SPMIP3, NRTN, NEK2, OXGR1, CYTL1, SLC2A10, SAMD7, JAGN1,
NFE2L3, ARAP2, IRGM, DOCK9, MYPOP, UNC13D, LDLRAD3, LHX5, SLCO4A1, RHOJ, C10orf71, GTF2H2, IWS1, BFAR, KRT35, RAB5C, TIMM17B, ZNF560, DNALI1, DHX33, RPS6KB2, VIM, ZHX2, MPV17L2, CCDC9,
RPTOR, TCF4, RAMP2, HSF1, TMEM42, UEVLD, BMP2K, CCDC28B, GLI2, SUMO2, PPP1R14B, DPP6, TMEM151B, MTG2, PPP6R1, MAZ, GPR160, COX17, PHF5A, TOMM40L, ELL2, OAS2, LPO, PCDHGB1, ICOS,
PXK, EEPD1, TAS1R2, PSPN, URM1, ANAPC11, SRRM4, ZER1, PLA2G7, MRGPRF, RAD1, RORA, SOBP, SLC13A4, THSD7A, PCDHB14, ACR, GPD1, SDC3, PCDHGB7, RLIG1, MERTK, CDH26, RNF224, GDF6,
CNBP, HEY1, DARS2, MOB4, SHISA6, EPB41L1, TCP11L2, PCDHGA9, KYAT1, TMEM201, DIPK1B, PSD3, FURIN, DPY19L3, SLC25A40, FEZF2, ASTN2, HNF1A, SCNN1B, SPSB1, SAMD4B, MLPH, MYO9B, GRIA4, DRG2,
RNF185, RCVRN, RADIL, HCN4, CTBP2, RBBP4, COL27A1, COL5A1, BCL6, INCENP, PARP1, VARS2, ZCCHC3, STRIP2, SCGB1A1, TLNRD1, RAD9A, GMIP, BATF2, URB2, PHLDB1, GLIPR2, AUTS2, STYK1, COX11,
ACER1, HAUS5, CRX, PHKG1, CXCR3, CIC, MEX3D, KBTBD11, RGS13, FOXK1, TLE3, TET3, UBE2L3, HEY2, PHTF2, USP10, RHBDF1, MGA, NPPC, LKAAEAR1, AAAS, SCN11A, ZNF316, LRCH4, KCNK13,
ARHGEF19, PASK, LATS2, DCTN5, NTN3, DIRAS2, FYB1, NUFIP2, SLC10A3, TOB2, TCERG1, GJD4, PLXNB2, KCNN3, PPP2R2C, WNT6, RNF157, IRX6, IL13, SLC30A2, RPSA, HHIPL1, ALPK2, HUNK, SRPK3,
TNFRSF1A, VPS26B, CUEDC1, LCOR, TAX1BP3, NALCN, SH2D3C, SVEP1, ZNF346, MSI1, CASP9, HORMAD2, GREM1, GDF7, PES1, MOCS3, ZKSCAN8, SPATA13, ZNF580, LMX1B, INTU, IFI16, ELOVL2, LGR5, TBKBP1,
NOL11, TXNL4B, DRP2, CAMTA2, OXNAD1, HIPK4, CLDND1, ZNF32, POMC, INPP1, FMO4, ATP13A3, GPR15, TSACC, DBP, EPS8L3, PAN3, FAM181B, CTSG, BAG4, C1QTNF12, DHRS4, SIL1, PSMB2, EFNB1,
SIAH1, VAMP7, RAD17, RBM22, SUN1, TRIB1, DNAJC3, MRPL53, ABCD3, ANK3, ATF7IP, LRWD1, MRPL49, SYTL3, PKHD1L1, RBM5, PLTP, BORCS6, SELENOS, SIRPA, MAPKAPK2, RCAN3, ATP2B3, HERC3, GOSR1,
NAT8, ZMAT3, ZNF526, ATL2, CRIPT, GDF11, ANKLE2, ABCB4, HTRA3, KIF16B, HIC1, ORAI3, RASA4, ARHGEF17, UBXN11, LCN12, UNC5C, NAALADL1, TRIM25, SBDS, HCRTR2, SSC5D, NPR1, PTPRA, SPATA46,
AGMAT, FAHD1, SMG7, LEMD2, ARV1, TDP1, PACSIN3, ILF2, JARID2, TRIM54, ZNF428, INPP5A, DCUN1D5, TPRKB, EIF2AK2, CORIN, P2RX4, NDP, ABHD3, ITK, TREM1, FAM131B, NXPH3, SLC22A15, DOCK5,
BMS1, LAT, GXYLT2, PLCB4, GARIN5B, ST18, UGGT2, ADAMTS7, RBMS1, CSDC2, MDFI, NUP188, TMEM204, GRM1, GATA3, LARGE2, CASP7, HTR5A, B9D2, MED20, GRXCR2, CPSF4L, SPAM1, LRRC58, FZD1,
THAP2, PHYHIP, NKAIN4, CLCN1, LMNB1, MAP2, RYR1, WHRN, SLC35E4, FRMD4A, TRIO, C2orf68, SLC9B2, PPP1R16B, MYCT1, UBR7, GTF2H4, TPK1, ARRB1, AP2A1, CALN1, C14orf39, PRKD2, TMT1B, GLMN,
POLA2, FKBP8, MAPKAPK3, GTF2E2, MMRN1, C1orf198, LHFPL1, SH3BP1, EBNA1BP2, TKFC, SFXN4, REC8, CCDC63, OTUD4, USP28, OSBPL2, CHST10, PTPN13, BMF, CPEB1, IPO5, ID2, ROCK1, CCDC88A, SOX21,
GJB5, TMEM135, ASCC1, TSPAN8, SPOUT1, UBE2G1, SH3RF2, SPTY2D1, GUCA1B, HSPA14, CCDC166, SLC2A8, COL4A5, PHACTR2, UBE2D2, KDM6A, ZCCHC24, WFDC1, TMEM45A, RAD21, PLEKHA4, SAXO2, C18orf32, LRRC39, MAST3,
PPP4R4, NAA30, SNX24, FAM110D, HIPK3, CCDC68, PLPBP, INTS6, DCAF6, CFAP251, GSTK1, TMEM216, SLC49A4, NAAA, SLC52A2, NOG, PIGC, TDO2, MAP4K1
